Organism: Danio rerio
Source: Alliance of Genome Resources curated wild-type expression (part 2 of 4)
Aspect: zebrafish anatomy

Genes expressed here, continued:
- rcl1 (RNA terminal phosphate cyclase-like 1): (Pharyngula:High-pec, RNA in situ); (Segmentation:26+ somites, RNA in situ); 5 more
- satb1a: (Hatching:Long-pec, RNA in situ); (Pharyngula:High-pec, RNA in situ)
- atad5a: (Pharyngula:Prim-5, RNA in situ); (Pharyngula:Prim-25, RNA in situ); 3 more
- rbbp4: (Larval:Protruding-mouth, RNA in situ) PMID:29985950
- pdhb: (Pharyngula:Prim-5, RNA in situ); (Segmentation:20-25 somites, RNA in situ); 1 more
- slirp: (Pharyngula:Prim-5, RNA in situ); (Pharyngula:Prim-15, RNA in situ); 5 more
- selenoh: (Hatching:Long-pec, RNA in situ); (Pharyngula:Prim-5, RNA in situ); 5 more
- foxp2: (Hatching:Pec-fin, RNA in situ) PMID:16028276; (Larval:Protruding-mouth, RNA in situ) PMID:16028276; 7 more
- adcyap1r1b: (Hatching:Long-pec, RNA in situ) PMID:20526695; (Adult, RT-PCR) PMID:31031705
- dnmt3bb.3: (Hatching:Long-pec, RNA in situ) PMID:24123478; (Larval:Protruding-mouth, RNA in situ) PMID:24123478; 1 more
- trpm3: (Larval:Protruding-mouth, RNA in situ) PMID:23908157; (Larval:Day 5, RNA in situ) PMID:23908157
- dnmt1: (Segmentation:20-25 somites, RNA in situ); (Segmentation:26+ somites, RNA in situ); 6 more
- copb2: (Pharyngula:Prim-15, RNA in situ); (Pharyngula:Prim-25, RNA in situ)
- men1: (Hatching:Long-pec, RNA in situ) PMID:10818209
- slc1a3b (solute carrier family 1 member 3b): (Adult, RT-PCR) PMID:19941938
- aimp2: (Pharyngula:Prim-5, RNA in situ); (Pharyngula:Prim-5, RNA in situ) PMID:34872004; 9 more
- ccng1: (Pharyngula:Prim-5, RNA in situ) PMID:19158429
- noc3l: (Pharyngula:Prim-5, RNA in situ); (Segmentation:20-25 somites, RNA in situ); 3 more
- tp73: (Adult, RNA in situ) PMID:12859970
- sdhb: (Segmentation:26+ somites, RNA in situ); (Pharyngula:Prim-25, RNA in situ); 3 more
- rtn4r: (Larval:Day 4, RNA in situ) PMID:19041397; (Pharyngula:Prim-25, RNA in situ) PMID:19041397
- sb:eu956: (Hatching:Long-pec, RNA in situ); (Pharyngula:High-pec, RNA in situ)
- mtfr2: (Hatching:Long-pec, RNA in situ); (Pharyngula:High-pec, RNA in situ)
- im:6911381: (Pharyngula:Prim-25, RNA in situ); (Pharyngula:Prim-5, RNA in situ); 5 more
- her4.2: (Pharyngula:Prim-25, RNA in situ); (Larval:Protruding-mouth, RNA in situ) PMID:21688347; 3 more
- dync2li1 (dynein, cytoplasmic 2, light intermediate chain 1): (Pharyngula:High-pec, RNA in situ); (Segmentation:26+ somites, RNA in situ); 5 more
- msh6: (Hatching:Long-pec, RNA in situ); (Pharyngula:Prim-15, RNA in situ); 5 more
- etv6 (ETS variant transcription factor 6): (Larval:Protruding-mouth, RNA in situ) PMID:25281506; (Larval:Day 6, RNA in situ) PMID:25281506
- gabra4: (Larval:Day 5, RNA in situ); (Adult, RT-PCR) PMID:27453477; 1 more
- pola1: (Pharyngula:Prim-5, RNA in situ); (Segmentation:26+ somites, RNA in situ); 5 more
- or30by3: (Larval:Days 7-13, RNA in situ) PMID:36944644; (Adult, RNA in situ) PMID:36944644
- tp53: (Hatching:Pec-fin, RNA in situ) PMID:31492028; (Hatching:Long-pec, RNA in situ) PMID:26225764; 4 more
- vbp1: (Segmentation:26+ somites, RNA in situ); (Segmentation:20-25 somites, RNA in situ); 1 more
- cxcr4b: (Segmentation:26+ somites, RNA in situ); (Pharyngula:Prim-25, RNA in situ); 3 more
- neurod4: (Pharyngula:Prim-25, RNA in situ) PMID:27387288
- snx1a: (Hatching:Long-pec, RNA in situ); (Pharyngula:High-pec, RNA in situ)
- clic4: (Pharyngula:High-pec, RNA in situ); (Hatching:Long-pec, RNA in situ)
- large1: (Pharyngula:Prim-15, RNA in situ) PMID:18632251
- st8sia2: (Adult, RNA in situ) PMID:18095350
- sox4a: (Pharyngula:Prim-15, RNA in situ); (Pharyngula:Prim-25, RNA in situ)
- rpe65b: (Adult, immunohistochemistry) PMID:21235714
- jmjd7: (Segmentation:20-25 somites, RNA in situ); (Pharyngula:Prim-5, RNA in situ); 1 more
- snu13b (SNU13 homolog, small nuclear ribonucleoprotein b (U4/U6.U5)): (Segmentation:26+ somites, RNA in situ); (Pharyngula:Prim-25, RNA in situ); 3 more
- setd6: (Pharyngula:Prim-5, RNA in situ); (Pharyngula:High-pec, RNA in situ); 5 more
- mix23: (Segmentation:26+ somites, RNA in situ); (Pharyngula:Prim-15, RNA in situ); 3 more
- pak1: (Pharyngula:Prim-25, RNA in situ); (Pharyngula:Prim-15, RNA in situ)
- rrp36: (Segmentation:26+ somites, RNA in situ); (Pharyngula:Prim-25, RNA in situ); 5 more
- mir9-5: (Larval:Protruding-mouth, RNA in situ) PMID:29518216
- lbr: (Hatching:Long-pec, RNA in situ); (Pharyngula:Prim-15, RNA in situ); 2 more
- anp32b: (Pharyngula:Prim-5, RNA in situ); (Segmentation:26+ somites, RNA in situ); 5 more
- cbsb: (Pharyngula:High-pec, RNA in situ); (Pharyngula:Prim-25, RNA in situ); 2 more
- cacna1aa (calcium voltage-gated channel subunit alpha1 Aa): (Larval:Day 5, RNA in situ) PMID:31875924; (Larval:Day 4, RNA in situ) PMID:31875924
- gria1a: (Larval:Protruding-mouth, RNA in situ) PMID:18224707
- pou3f1: (Hatching:Long-pec, RNA in situ); (Pharyngula:High-pec, RNA in situ); 4 more
- bhlhe22: (Larval:Protruding-mouth, RNA in situ) PMID:21688347
- selenoj: (Pharyngula:Prim-5, RNA in situ) PMID:16260744
- pno1: (Pharyngula:Prim-15, RNA in situ); (Pharyngula:Prim-25, RNA in situ)
- azin1a: (Pharyngula:High-pec, RNA in situ); (Hatching:Long-pec, RNA in situ); 2 more
- itpkcb: (Hatching:Long-pec, RNA in situ); (Pharyngula:High-pec, RNA in situ)
- esrra: (Segmentation:20-25 somites, RNA in situ); (Pharyngula:Prim-5, RNA in situ); 3 more
- hivep2a: (Larval:Day 5, RNA in situ)
- hpca: (Adult, RNA in situ) PMID:27615194
- th: (Adult, immunohistochemistry) PMID:27540357
- septin12: (Hatching:Long-pec, RNA in situ) PMID:39672481; (Larval:Day 4, RNA in situ) PMID:39672481
- trmt2a: (Pharyngula:Prim-25, RNA in situ); (Pharyngula:Prim-15, RNA in situ)
- pabpc1b: (Pharyngula:Prim-25, RNA in situ); (Pharyngula:Prim-15, RNA in situ); 3 more
- top2a: (Larval:Protruding-mouth, RNA in situ) PMID:19380487
- dyrk1ab: (Hatching:Long-pec, RNA in situ) PMID:31043432; (Larval:Protruding-mouth, RNA in situ) PMID:31043432
- ccnb1: (Hatching:Long-pec, RNA in situ); (Pharyngula:High-pec, RNA in situ); 3 more
- elmo2: (Larval:Protruding-mouth, RNA in situ) PMID:27476657; (Larval:Day 6, RNA in situ) PMID:27476657; 1 more
- rnaseh2b: (Pharyngula:Prim-15, RNA in situ); (Segmentation:26+ somites, RNA in situ); 3 more
- pcp4a: (Hatching:Long-pec, RNA in situ) PMID:16506201
- gnao1a: (Larval:Day 5, RNA in situ) PMID:22523578
- pcdh7b: (Larval:Day 4, RNA in situ) PMID:22001682; (Larval:Protruding-mouth, RNA in situ) PMID:22001682; 1 more
- wu:fb19a03: (Hatching:Long-pec, RNA in situ); (Pharyngula:Prim-25, RNA in situ); 1 more
- cdca7a: (Pharyngula:Prim-15, RNA in situ); (Pharyngula:Prim-5, RNA in situ); 5 more
- fstl4: (Adult, RNA in situ) PMID:16193321
- rorcb: (Hatching:Long-pec, RNA in situ) PMID:17496157; (Larval:Protruding-mouth, RNA in situ); 1 more
- exosc8: (Segmentation:26+ somites, RNA in situ); (Pharyngula:Prim-25, RNA in situ); 5 more
- wdr81: (Adult, RNA in situ) PMID:27390838
- cyfip2: (Larval:Protruding-mouth, immunohistochemistry) PMID:29669291
- septin10: (Larval:Day 4, RNA in situ) PMID:39672481
- khdrbs2: (Larval:Protruding-mouth, RNA in situ) PMID:29354154; (Hatching:Long-pec, RNA in situ) PMID:29354154
- st8sia4: (Adult, RNA in situ) PMID:18095350
- ldlra: (Adult, RNA in situ) PMID:39551948
- pdlim7: (Pharyngula:Prim-5, RNA in situ) PMID:17937393; (Pharyngula:Prim-15, RNA in situ) PMID:17937393; 2 more
- soul4: (Hatching:Pec-fin, RNA in situ) PMID:21440679; (Pharyngula:Prim-5, RNA in situ) PMID:21440679
- mcm3: (Segmentation:26+ somites, RNA in situ); (Segmentation:20-25 somites, RNA in situ); 5 more
- dars1: (Larval:Protruding-mouth, RNA in situ) PMID:34872004; (Hatching:Long-pec, RNA in situ) PMID:34872004; 1 more
- isl2b: (Pharyngula:Prim-5, RNA in situ); (Segmentation:26+ somites, RNA in situ); 5 more
- gsx1: (Larval:Day 6, RNA in situ) PMID:36184733; (Pharyngula:Prim-15, RNA in situ) PMID:25224259; 4 more
- id3: (Adult, RNA in situ) PMID:26107416
- dachc: (Hatching:Long-pec, RNA in situ) PMID:11850192
- gad1b: (Larval:Day 5, RNA in situ) PMID:29106375; (Larval:Protruding-mouth, RNA in situ) PMID:32197942; 4 more
- got2b: (Pharyngula:High-pec, RNA in situ); (Pharyngula:Prim-15, RNA in situ); 5 more
- tma7: (Pharyngula:Prim-15, RNA in situ); (Segmentation:26+ somites, RNA in situ); 5 more
- smc1al: (Pharyngula:Prim-5, RNA in situ) PMID:19723591
- tube1: (Hatching:Long-pec, RNA in situ); (Pharyngula:High-pec, RNA in situ); 2 more
- cadm1a: (Hatching:Long-pec, RNA in situ) PMID:18095341
- slco1d1: (Hatching:Long-pec, RNA in situ); (Pharyngula:High-pec, RNA in situ); 5 more
- nptx2a: (Larval:Day 6, RNA in situ) PMID:25466900; (Hatching:Long-pec, RNA in situ) PMID:20920793; 2 more
- sb:cb81: (Pharyngula:Prim-15, RNA in situ); (Pharyngula:Prim-25, RNA in situ)
- nppcl: (Adult, RNA in situ) PMID:27615194
- dlx2a: (Pharyngula:Prim-5, RNA in situ) PMID:16980626
- sfxn1: (Pharyngula:High-pec, RNA in situ); (Pharyngula:Prim-25, RNA in situ); 2 more
- foxj1b: (Pharyngula:Prim-5, RNA in situ) PMID:18956329; (Pharyngula:Prim-5, RNA in situ) PMID:19284996
- tp53inp1: (Pharyngula:Prim-15, RNA in situ); (Pharyngula:High-pec, RNA in situ); 2 more
- rfc3: (Segmentation:26+ somites, RNA in situ); (Hatching:Long-pec, RNA in situ); 5 more
- pcsk9: (Adult, RNA in situ) PMID:39551948
- nlgn3a: (Larval:Day 5, RNA in situ) PMID:20034102; (Hatching:Long-pec, RNA in situ) PMID:20063411; 1 more
- cry4: (Larval:Day 5, RNA in situ) PMID:25601102
- exosc2: (Pharyngula:Prim-5, RNA in situ) PMID:17024299
- slc38a5b (solute carrier family 38 member 5b): (Pharyngula:Prim-5, RNA in situ); (Segmentation:20-25 somites, RNA in situ); 1 more
- plxna1a: (Pharyngula:Prim-25, RNA in situ) PMID:29107805; (Hatching:Pec-fin, RNA in situ) PMID:29107805; 1 more
- ndufv2: (Pharyngula:Prim-15, RNA in situ); (Pharyngula:Prim-5, RNA in situ); 5 more
- crlf1a: (Pharyngula:High-pec, RNA in situ); (Hatching:Long-pec, RNA in situ)
- septin5b: (Adult, RNA in situ) PMID:28261064; (Larval:Protruding-mouth, RNA in situ) PMID:28261064; 2 more
- tktb: (Pharyngula:Prim-25, RNA in situ); (Pharyngula:Prim-5, RNA in situ); 5 more
- txndc12: (Larval:Protruding-mouth, RNA in situ) PMID:30359749; (Hatching:Long-pec, RNA in situ) PMID:30359749; 1 more
- smox: (Hatching:Long-pec, RNA in situ); (Pharyngula:High-pec, RNA in situ)
- gabrr2a: (Adult, RT-PCR) PMID:27453477
- tyms: (Pharyngula:High-pec, RNA in situ); (Pharyngula:Prim-5, RNA in situ); 5 more
- usp10: (Pharyngula:Prim-5, RNA in situ)
- rpf2: (Segmentation:26+ somites, RNA in situ); (Segmentation:20-25 somites, RNA in situ); 5 more
- wdr75 (WD repeat domain 75): (Pharyngula:Prim-5, RNA in situ); (Hatching:Long-pec, RNA in situ); 3 more
- cadm2a: (Hatching:Long-pec, RNA in situ) PMID:18095341; (Larval:Day 5, immunohistochemistry) PMID:21456004
- crabp1a: (Pharyngula:High-pec, RNA in situ); (Hatching:Long-pec, RNA in situ) PMID:16008556; 3 more
- hspe1: (Pharyngula:Prim-25, RNA in situ); (Pharyngula:High-pec, RNA in situ); 5 more
- dre-mir-153a: (Larval:Day 5, RNA in situ) PMID:17711588
- cbsa: (Pharyngula:High-pec, RNA in situ); (Pharyngula:Prim-5, RNA in situ); 5 more
- mtrex: (Larval:Day 5, RNA in situ) PMID:17542649; (Larval:Day 4, RNA in situ) PMID:17542649; 1 more
- gria4b: (Larval:Protruding-mouth, RNA in situ) PMID:18224707
- prdx2: (Pharyngula:High-pec, RNA in situ); (Pharyngula:Prim-15, RNA in situ); 5 more
- dmbx1a: (Larval:Protruding-mouth, RNA in situ) PMID:17640525; (Larval:Protruding-mouth, RNA in situ) PMID:20860823; 7 more
- ntn2: (Hatching:Long-pec, RNA in situ) PMID:15973704
- adcyap1a: (Adult, RT-PCR) PMID:31031705
- im:7141212: (Pharyngula:High-pec, RNA in situ); (Pharyngula:Prim-15, RNA in situ); 2 more
- aif1l (allograft inflammatory factor 1 like): (Segmentation:26+ somites, RNA in situ); (Pharyngula:Prim-5, RNA in situ); 3 more
- fmnl2b: (Hatching:Long-pec, RNA in situ) PMID:23072729
- btbd6b: (Pharyngula:Prim-25, RNA in situ); (Pharyngula:Prim-5, RNA in situ); 3 more
- ppp3ccb: (Larval:Protruding-mouth, RNA in situ) PMID:20652955; (Hatching:Long-pec, RNA in situ) PMID:20652955
- tenm1: (Hatching:Long-pec, RNA in situ) PMID:30914911
- lmo7a: (Pharyngula:Prim-5, RNA in situ) PMID:19035355; (Hatching:Long-pec, RNA in situ) PMID:19035355; 1 more
- myhz1.1: (Pharyngula:Prim-15, RNA in situ) PMID:18078791
- egr3: (Hatching:Long-pec, RNA in situ); (Pharyngula:High-pec, RNA in situ)
- cdh1: (Hatching:Long-pec, RT-PCR) PMID:16774849; (Hatching:Pec-fin, RT-PCR) PMID:16774849
- bcas2: (Pharyngula:Prim-5, RNA in situ); (Segmentation:26+ somites, RNA in situ); 8 more
- atp2b1a: (Pharyngula:Prim-25, RNA in situ); (Pharyngula:High-pec, RNA in situ); 5 more
- slc4a2a: (Pharyngula:Prim-5, RNA in situ) PMID:18046018
- itgb3b: (Larval:Day 5, RNA in situ) PMID:17626277
- shox (shox homeobox): (Larval:Protruding-mouth, RNA in situ) PMID:25483930
- pax3a: (Pharyngula:High-pec, RNA in situ); (Hatching:Long-pec, RNA in situ)
- dlb: (Pharyngula:High-pec, RNA in situ); (Pharyngula:Prim-5, RNA in situ) PMID:21937870; 1 more
- snx5: (Pharyngula:Prim-15, RNA in situ); (Pharyngula:Prim-25, RNA in situ)
- mn1b: (Hatching:Long-pec, RNA in situ); (Pharyngula:High-pec, RNA in situ)
- ninl: (Larval:Day 6, RNA in situ) PMID:26485645
- bbc3: (Hatching:Pec-fin, RNA in situ) PMID:31492028; (Hatching:Long-pec, RNA in situ) PMID:31492028; 1 more
- mab21l1: (Pharyngula:Prim-5, RNA in situ) PMID:21061380; (Pharyngula:Prim-5, RNA in situ) PMID:21360786; 10 more
- degs1 (delta 4-desaturase, sphingolipid 1): (Larval:Day 5, RNA in situ) PMID:30620337
- cbfa2t2 (CBFA2/RUNX1 partner transcriptional co-repressor 2): (Pharyngula:Prim-15, RNA in situ); (Hatching:Long-pec, RNA in situ); 5 more
- ndufa10: (Segmentation:26+ somites, RNA in situ); (Pharyngula:Prim-25, RNA in situ); 3 more
- dab1a: (Larval:Protruding-mouth, RNA in situ) PMID:22364494
- adka: (Pharyngula:High-pec, RNA in situ); (Larval:Day 5, RNA in situ); 3 more
- barhl2: (Hatching:Long-pec, RNA in situ) PMID:16448861; (Hatching:Long-pec, RNA in situ); 9 more
- nifk: (Segmentation:20-25 somites, RNA in situ); (Hatching:Long-pec, RNA in situ); 5 more
- id:ibd1234: (Pharyngula:Prim-5, RNA in situ)
- dre-mir-182: (Pharyngula:Prim-15, RNA in situ) PMID:26458334
- ccnd1: (Larval:Protruding-mouth, RNA in situ) PMID:37239365; (Hatching:Long-pec, RNA in situ); 5 more
- rrs1: (Hatching:Long-pec, RNA in situ); (Pharyngula:High-pec, RNA in situ)
- ptpn12 (protein tyrosine phosphatase non-receptor type 12): (Pharyngula:Prim-15, RNA in situ); (Segmentation:20-25 somites, RNA in situ); 3 more
- sulf2b (sulfatase 2b): (Hatching:Pec-fin, RNA in situ) PMID:20981828; (Hatching:Long-pec, RNA in situ) PMID:20981828
- gli2a: (Pharyngula:Prim-15, RNA in situ) PMID:10049354; (Hatching:Long-pec, RNA in situ) PMID:10049354; 2 more
- septin8b (septin 8b): (Adult, RNA in situ) PMID:28414113
- kcnq3: (Larval:Protruding-mouth, RNA in situ) PMID:21692188; (Larval:Day 4, RNA in situ) PMID:21692188; 1 more
- fbxo9 (F-box protein 9): (Pharyngula:Prim-5, RNA in situ); (Hatching:Long-pec, RNA in situ); 5 more
- psen1: (Adult, RNA in situ) PMID:27234028
- pgd: (Larval:Day 5, RNA in situ)
- atpaf1 (ATP synthase mitochondrial F1 complex assembly factor 1): (Pharyngula:Prim-5, RNA in situ)
- btg3: (Pharyngula:Prim-25, RNA in situ); (Pharyngula:Prim-15, RNA in situ)
- grm5b: (Larval:Protruding-mouth, RNA in situ) PMID:23047810; (Larval:Day 5, RNA in situ) PMID:23047810
- rtca: (Hatching:Long-pec, RNA in situ); (Pharyngula:High-pec, RNA in situ)
- hif1an: (Segmentation:20-25 somites, RNA in situ); (Segmentation:26+ somites, RNA in situ); 1 more
- dao.2: (Larval:Day 6, RNA in situ); (Larval:Day 4, RNA in situ); 5 more
- dnm1a: (Hatching:Long-pec, RNA in situ) PMID:37031448; (Larval:Day 5, RNA in situ) PMID:37031448
- hars: (Larval:Protruding-mouth, RNA in situ) PMID:31134197; (Pharyngula:Prim-25, RNA in situ) PMID:31134197
- ahctf1: (Hatching:Long-pec, RNA in situ) PMID:18974873
- ndrg3b: (Pharyngula:Prim-25, RNA in situ); (Hatching:Long-pec, RNA in situ); 2 more
- chrna6: (Larval:Protruding-mouth, RNA in situ) PMID:19301390; (Larval:Day 4, RNA in situ) PMID:19301390; 1 more
- rprmb: (Larval:Protruding-mouth, RNA in situ) PMID:29636669
- rbmx: (Larval:Days 7-13, RNA in situ) PMID:15895365; (Pharyngula:Prim-5, RNA in situ) PMID:15895365
- hnrnpaba: (Larval:Day 5, RNA in situ); (Larval:Protruding-mouth, RNA in situ)
- col4a5: (Segmentation:20-25 somites, RNA in situ); (Segmentation:26+ somites, RNA in situ); 5 more
- pum3: (Segmentation:26+ somites, RNA in situ); (Hatching:Long-pec, RNA in situ); 6 more
- foxp1b (forkhead box P1b): (Hatching:Long-pec, RNA in situ) PMID:17876603
- rdh10a (retinol dehydrogenase 10a): (Pharyngula:Prim-15, RNA in situ); (Pharyngula:Prim-25, RNA in situ); 2 more
- slc1a2b: (Adult, RT-PCR) PMID:19941938
- sema3d: (Pharyngula:Prim-15, RNA in situ); (Hatching:Long-pec, RNA in situ) PMID:14724229; 2 more
- cadm1b: (Hatching:Long-pec, RNA in situ) PMID:18095341
- eif6: (Hatching:Long-pec, RNA in situ); (Pharyngula:High-pec, RNA in situ); 5 more
- appa: (Pharyngula:Prim-25, RNA in situ) PMID:22275008; (Adult, RNA in situ) PMID:27234028
- wnt3a (wingless-type MMTV integration site family, member 3A): (Pharyngula:Prim-5, RNA in situ) PMID:17215296
- fads2: (Pharyngula:Prim-25, RNA in situ); (Pharyngula:Prim-5, RNA in situ); 3 more
- barhl1b (BarH like homeobox 1b): (Hatching:Long-pec, RNA in situ) PMID:16448861; (Hatching:Pec-fin, RNA in situ) PMID:16448861; 1 more
- lmo1: (Pharyngula:High-pec, RNA in situ); (Hatching:Long-pec, RNA in situ)
- chuk (component of inhibitor of nuclear factor kappa B kinase complex): (Pharyngula:High-pec, RNA in situ) PMID:16051172; (Pharyngula:Prim-15, RNA in situ) PMID:16051172; 4 more
- eif3jb: (Hatching:Long-pec, RNA in situ); (Pharyngula:Prim-15, RNA in situ); 2 more
- esrrb: (Pharyngula:High-pec, RNA in situ); (Hatching:Long-pec, RNA in situ)
- chodl: (Hatching:Long-pec, RNA in situ); (Larval:Day 5, RNA in situ); 1 more
- dclk2a: (Pharyngula:Prim-25, RNA in situ); (Pharyngula:Prim-15, RNA in situ)
- pin1: (Hatching:Long-pec, immunohistochemistry) PMID:28426725; (Adult, immunohistochemistry) PMID:28426725
- drd2a: (Larval:Day 5, RNA in situ) PMID:15188433
- wnt3: (Larval:Day 4, RNA in situ) PMID:19452545; (Larval:Day 6, RNA in situ) PMID:19452545; 1 more
- grm4: (Larval:Protruding-mouth, RNA in situ) PMID:23047810; (Larval:Day 5, RNA in situ) PMID:23047810
- cdc25b: (Pharyngula:Prim-25, RNA in situ); (Hatching:Long-pec, RNA in situ); 2 more
- kifbp: (Hatching:Long-pec, RNA in situ) PMID:20621975
- gjc4b: (Segmentation:26+ somites, RNA in situ); (Pharyngula:High-pec, RNA in situ); 5 more
- mpz: (Adult, immunohistochemistry) PMID:21452240; (Larval:Days 21-29, immunohistochemistry) PMID:21452240
- or55e1: (Larval:Days 7-13, RNA in situ) PMID:36944644; (Adult, RNA in situ) PMID:36944644
- tipin: (Pharyngula:High-pec, RNA in situ); (Segmentation:20-25 somites, RNA in situ); 5 more
- mycla: (Larval:Protruding-mouth, RNA in situ) PMID:17553562; (Pharyngula:Prim-5, RNA in situ) PMID:17553562; 1 more
- reep5: (Pharyngula:High-pec, RNA in situ); (Pharyngula:Prim-25, RNA in situ); 2 more
- ndufa9a: (Pharyngula:High-pec, RNA in situ); (Pharyngula:Prim-5, RNA in situ); 5 more
- traf4a: (Pharyngula:Prim-25, RNA in situ) PMID:15749085; (Hatching:Long-pec, RNA in situ); 2 more
- abat: (Adult, RT-PCR) PMID:27453477
- fmnl3: (Hatching:Long-pec, RNA in situ) PMID:23072729
- dlg4b (discs large MAGUK scaffold protein 4b): (Larval:Day 4, immunohistochemistry) PMID:15660367; (Hatching:Pec-fin, immunohistochemistry) PMID:15660367
- npy8br: (Larval:Day 4, RNA in situ) PMID:15891072
- katnb1: (Hatching:Long-pec, RNA in situ) PMID:25521378
- sst6.2: (Adult, RT-PCR) PMID:20472043
- dab1b: (Hatching:Long-pec, RNA in situ) PMID:22364494; (Larval:Protruding-mouth, RNA in situ) PMID:22364494
- itpr1b: (Adult, RNA in situ) PMID:27615194
- csad: (Hatching:Long-pec, RNA in situ) PMID:22907836
- rorb: (Segmentation:20-25 somites, RNA in situ); (Pharyngula:Prim-5, RNA in situ); 7 more
- her4.1: (Larval:Day 4, RNA in situ) PMID:39368701; (Larval:Protruding-mouth, RNA in situ) PMID:26598617
- pa2g4a: (Pharyngula:Prim-5, RNA in situ); (Segmentation:26+ somites, RNA in situ); 5 more
- grid2: (Larval:Day 5, RNA in situ) PMID:17685489; (Larval:Protruding-mouth, RNA in situ) PMID:17685489; 1 more
- zgc:112052: (Segmentation:26+ somites, RNA in situ); (Pharyngula:Prim-15, RNA in situ); 7 more
- si:ch211-180f4.1 (si:ch211-180f4.1): (Pharyngula:High-pec, RNA in situ); (Hatching:Long-pec, RNA in situ)
- pth2 (parathyroid hormone 2): (Hatching:Long-pec, RNA in situ); (Pharyngula:Prim-15, RNA in situ); 5 more
- dre-mir-221: (Larval:Day 5, RNA in situ) PMID:17711588
- kcnq2a: (Larval:Day 4, RNA in situ) PMID:21692188; (Larval:Days 7-13, RNA in situ) PMID:21692188; 1 more
- tcf12: (Pharyngula:Prim-15, RNA in situ); (Hatching:Long-pec, RNA in situ); 2 more
- wnt4 (wingless-type MMTV integration site family, member 4): (Segmentation:26+ somites, RNA in situ); (Segmentation:20-25 somites, RNA in situ); 1 more
- pax6a: (Pharyngula:High-pec, RNA in situ); (Pharyngula:Prim-5, RNA in situ) PMID:18327763; 3 more
- apoea: (Adult, RNA in situ) PMID:27234028
- nr4a2b: (Larval:Protruding-mouth, RNA in situ); (Pharyngula:High-pec, RNA in situ); 1 more
- dpt: (Adult, RNA in situ) PMID:23266816
- st8sia1: (Pharyngula:Prim-25, RNA in situ) PMID:18642128
- slc1a4: (Segmentation:26+ somites, RNA in situ); (Pharyngula:Prim-25, RNA in situ); 5 more
- creb1a: (Adult, immunohistochemistry) PMID:17531969
- rad21a: (Hatching:Long-pec, RNA in situ) PMID:19723591; (Juvenile:Days 45-89, RNA in situ) PMID:19723591; 1 more
- npm3: (Pharyngula:Prim-5, RNA in situ); (Pharyngula:Prim-15, RNA in situ); 3 more
- slc4a2b: (Segmentation:20-25 somites, RNA in situ); (Segmentation:26+ somites, RNA in situ); 3 more
- slitrk3a: (Larval:Protruding-mouth, RNA in situ) PMID:24123428; (Larval:Days 7-13, RNA in situ) PMID:24123428
- slit1a: (Larval:Protruding-mouth, RNA in situ) PMID:17640525
- stmn2b: (Hatching:Long-pec, RNA in situ) PMID:19272335; (Hatching:Long-pec, RNA in situ) PMID:20621975; 3 more
- ppat: (Pharyngula:High-pec, RNA in situ); (Pharyngula:Prim-25, RNA in situ); 5 more
- alcama: (Hatching:Long-pec, immunohistochemistry) PMID:17110391
- sb:cb100: (Pharyngula:Prim-5, RNA in situ); (Pharyngula:Prim-25, RNA in situ); 3 more
- tmem43: (Hatching:Long-pec, RNA in situ) PMID:36076925; (Larval:Protruding-mouth, RNA in situ) PMID:36076925
- dag1: (Pharyngula:Prim-15, RNA in situ) PMID:18632251
- shha: (Adult, RNA in situ) PMID:28589698
- bcam: (Pharyngula:High-pec, RNA in situ); (Hatching:Long-pec, RNA in situ)
- akap1b: (Pharyngula:Prim-25, RNA in situ); (Pharyngula:Prim-15, RNA in situ); 3 more
- ahcy: (Pharyngula:Prim-15, RNA in situ); (Pharyngula:High-pec, RNA in situ); 5 more
- ldlrb: (Adult, RNA in situ) PMID:39551948
- crmp1: (Hatching:Long-pec, RNA in situ) PMID:21628002
- snap25a (synaptosome associated protein 25a): (Pharyngula:Prim-5, RNA in situ) PMID:31301200
- cnbpa: (Pharyngula:High-pec, RNA in situ); (Pharyngula:Prim-15, RNA in situ); 6 more
- depdc1: (Pharyngula:High-pec, RNA in situ); (Hatching:Long-pec, RNA in situ)
- rfc2: (Pharyngula:Prim-25, RNA in situ); (Pharyngula:Prim-15, RNA in situ); 5 more
- mycb: (Pharyngula:Prim-5, RNA in situ) PMID:17553562; (Larval:Protruding-mouth, RNA in situ) PMID:17553562; 1 more
- cry1a: (Larval:Day 5, RNA in situ) PMID:25601102
- atp1a1a.2: (Pharyngula:High-pec, RNA in situ); (Pharyngula:Prim-15, RNA in situ); 2 more
- tk1: (Segmentation:20-25 somites, RNA in situ); (Pharyngula:Prim-5, RNA in situ); 1 more
- mybbp1a: (Hatching:Long-pec, RNA in situ); (Pharyngula:High-pec, RNA in situ); 5 more
- mif: (Pharyngula:Prim-5, RNA in situ) PMID:18068224; (Larval:Protruding-mouth, RNA in situ) PMID:18068224; 1 more
- aldoca: (Adult, RNA in situ) PMID:27615194
- im:7154964: (Hatching:Long-pec, RNA in situ); (Pharyngula:High-pec, RNA in situ)
- adra2a: (Adult, immunohistochemistry) PMID:18300261; (Adult, RNA in situ) PMID:16000146
- zbtb18: (Adult, RNA in situ) PMID:26107416
- ngfb: (Segmentation:20-25 somites, RNA in situ); (Pharyngula:Prim-5, RNA in situ) PMID:29322524; 6 more
- im:5080974: (Segmentation:26+ somites, RNA in situ); (Pharyngula:Prim-15, RNA in situ); 5 more
- fabp7a: (Pharyngula:Prim-15, RNA in situ) PMID:21061380; (Pharyngula:Prim-15, RNA in situ); 6 more
- fktn: (Pharyngula:Prim-15, RNA in situ) PMID:18632251
- p4ha3: (Pharyngula:Prim-15, RNA in situ); (Pharyngula:Prim-5, RNA in situ); 5 more
- spon1b: (Adult, RNA in situ) PMID:22768035
- ndufa8: (Pharyngula:Prim-15, RNA in situ); (Hatching:Long-pec, RNA in situ); 5 more
- sema3fa: (Pharyngula:Prim-15, RNA in situ) PMID:17879313
- kmt2a: (Larval:Protruding-mouth, RNA in situ) PMID:25284327; (Hatching:Long-pec, RNA in situ) PMID:25284327
- anln (anillin, actin binding protein): (Pharyngula:Prim-5, RNA in situ) PMID:25655700
- snap25b: (Pharyngula:Prim-5, RNA in situ) PMID:31301200
- scrt1b: (Larval:Protruding-mouth, RNA in situ) PMID:21448584
- ass1: (Larval:Protruding-mouth, RNA in situ) PMID:38113552; (Pharyngula:Prim-5, RNA in situ) PMID:38113552
- nox1 (NADPH oxidase 1): (Hatching:Long-pec, RNA in situ) PMID:26662995
- sst5: (Adult, RT-PCR) PMID:20472043
- plppr2a: (Hatching:Long-pec, RNA in situ); (Pharyngula:High-pec, RNA in situ)
- wnt1: (Pharyngula:Prim-5, RNA in situ) PMID:19397905; (Pharyngula:Prim-5, RNA in situ) PMID:17215296; 3 more
- npepps: (Pharyngula:Prim-15, RNA in situ); (Hatching:Long-pec, RNA in situ); 2 more
- m6pr (mannose-6-phosphate receptor (cation dependent)): (Hatching:Long-pec, RNA in situ) PMID:16411117; (Pharyngula:Prim-25, RNA in situ) PMID:16411117; 2 more
- hsp90aa1.2: (Pharyngula:High-pec, RNA in situ); (Hatching:Long-pec, RNA in situ); 2 more
- ccnb2: (Pharyngula:High-pec, RNA in situ); (Hatching:Long-pec, RNA in situ)
- meis2a: (Pharyngula:Prim-5, RNA in situ) PMID:11684652; (Pharyngula:High-pec, RNA in situ); 3 more
- prim1: (Pharyngula:Prim-25, RNA in situ); (Hatching:Long-pec, RNA in situ); 4 more
- nup133: (Pharyngula:Prim-5, RNA in situ) PMID:30894603
- slc11a2: (Pharyngula:Prim-5, RNA in situ); (Segmentation:20-25 somites, RNA in situ); 3 more
- slc1a7a: (Adult, RT-PCR) PMID:19941938
- or30bt3: (Adult, RNA in situ) PMID:36944644
- smim20: (Adult, RNA in situ) PMID:33385537
- penka (proenkephalin a): (Hatching:Long-pec, RNA in situ) PMID:23348513
- atp1b1a: (Pharyngula:Prim-15, RNA in situ); (Segmentation:20-25 somites, RNA in situ); 3 more
- cited4b: (Pharyngula:Prim-15, RNA in situ); (Pharyngula:Prim-25, RNA in situ)
- rfc4: (Pharyngula:Prim-25, RNA in situ); (Segmentation:26+ somites, RNA in situ); 5 more
- pes1: (Larval:Protruding-mouth, RNA in situ) PMID:8985183; (Segmentation:26+ somites, RNA in situ); 7 more
- abce1: (Hatching:Long-pec, RNA in situ); (Segmentation:26+ somites, RNA in situ); 5 more
- klf6a: (Hatching:Long-pec, RNA in situ); (Pharyngula:High-pec, RNA in situ)
- umps: (Hatching:Long-pec, RNA in situ); (Pharyngula:Prim-15, RNA in situ); 5 more
- avpr1ab: (Hatching:Long-pec, RNA in situ) PMID:23830982
- pcdh10b: (Larval:Day 4, RNA in situ) PMID:26598617
- tfap2d: (Hatching:Long-pec, RNA in situ) PMID:22241841
- grm2b: (Larval:Day 5, RNA in situ) PMID:23047810
- dipk2aa: (Pharyngula:High-pec, RNA in situ); (Hatching:Long-pec, RNA in situ)
- or93a2: (Larval:Days 7-13, RNA in situ) PMID:36944644
- gabarapb (GABA type A receptor-associated protein b): (Adult, RT-PCR) PMID:27453477
- foxb1a: (Pharyngula:High-pec, RNA in situ); (Pharyngula:Prim-25, RNA in situ) PMID:38850245; 1 more
- slc2a12: (Segmentation:20-25 somites, RNA in situ); (Pharyngula:Prim-15, RNA in situ); 3 more
- prr12a: (Pharyngula:Prim-5, RNA in situ) PMID:38674426; (Hatching:Long-pec, RNA in situ) PMID:38674426
- maoa: (Adult, RNA in situ) PMID:16917825
- lhx2b (LIM homeobox 2b): (Hatching:Long-pec, RNA in situ) PMID:16436624; (Pharyngula:Prim-15, RNA in situ) PMID:16436624
- sb:cb439 (sb:cb439): (Segmentation:20-25 somites, RNA in situ); (Segmentation:26+ somites, RNA in situ); 3 more
- gmps: (Pharyngula:Prim-5, RNA in situ); (Pharyngula:High-pec, RNA in situ); 5 more
- ppp1r7: (Pharyngula:Prim-25, RNA in situ); (Larval:Day 5, RNA in situ); 2 more
- ccne1: (Pharyngula:High-pec, RNA in situ); (Hatching:Long-pec, RNA in situ)
- pck1: (Segmentation:20-25 somites, RNA in situ); (Segmentation:26+ somites, RNA in situ); 3 more
- sulf2a: (Hatching:Long-pec, RNA in situ) PMID:20981828
- nlgn4xb: (Adult, RNA in situ) PMID:20063411; (Hatching:Long-pec, RNA in situ) PMID:20063411
- zic3: (Pharyngula:Prim-25, RNA in situ); (Pharyngula:High-pec, RNA in situ); 3 more
- gria3b: (Larval:Protruding-mouth, RNA in situ) PMID:18224707; (Hatching:Long-pec, RNA in situ) PMID:18224707
- nat10 (N-acetyltransferase 10): (Hatching:Long-pec, RNA in situ); (Pharyngula:High-pec, RNA in situ); 6 more
- slc1a3a: (Adult, RT-PCR) PMID:19941938
- plk1: (Segmentation:26+ somites, RNA in situ); (Pharyngula:High-pec, RNA in situ); 6 more
- opn5: (Adult, RNA in situ) PMID:27167972
- pth2ra (parathyroid hormone 2 receptor a): (Larval:Day 6, RNA in situ) PMID:41406966
- dap3: (Pharyngula:Prim-5, RNA in situ); (Segmentation:20-25 somites, RNA in situ); 1 more
- efna3b: (Segmentation:20-25 somites, RNA in situ); (Pharyngula:Prim-5, RNA in situ); 7 more
- plxna2: (Larval:Protruding-mouth, RNA in situ) PMID:29107805; (Hatching:Pec-fin, RNA in situ) PMID:29107805
- dla: (Hatching:Long-pec, immunohistochemistry) PMID:19924821; (Pharyngula:Prim-5, RNA in situ) PMID:21937870; 3 more
- lingo4b: (Adult, RNA in situ) PMID:27615194
- rxfp3.2b: (Hatching:Long-pec, RNA in situ) PMID:24147554; (Larval:Day 4, RNA in situ) PMID:24147554

Structure: optic tectum
Multi-tissue structure that is the dorsal part of the midbrain and develops from the alar plate and is the most complex layered structure in the zebrafish brain.
Identifier: ZFA:0000445
Synonyms: dorsal midbrain; mesencephalic tectum; tectal lobe; tectum; tectum opticum
Parent terms: is a anatomical entity; is a multi-tissue structure; part of midbrain
Child terms with annotated genes: central zone of the optic tectum (1); deep white zone (6); periventricular grey zone (163); intertectal commissure (3); superficial grey and white zone (2); tectal neuropile (18)
